Compounds and their targets, Probes & Drugs
Organism: Homo sapiens
Each line gives the genes, then the name.

FKBP1A (inhibitor; biochemical pActivity 6.94); FKBP4 (inhibitor; biochemical pActivity 5.03); FKBP5 (inhibitor; biochemical pActivity 5.2) -> SLF
FKBP1A (modulator) -> RIMIDUCID
FKBP4 (biochemical pActivity 4.0) -> PD004783
FKBP4 (biochemical pActivity 5.97); FKBP1A (biochemical pActivity 7.0); FKBP5 (biochemical pActivity 5.42) -> SLF
FKBP4 (inhibitor; biochemical pActivity 6.11); FKBP5 (inhibitor; biochemical pActivity 7.72) -> compound 19b [PMID: 37058391]
FKBP5 (biochemical pActivity 6.09); FKBP1A (biochemical pActivity 6.3); FKBP4 (biochemical pActivity 5.75) -> EVEROLIMUS
FKBP5 (inhibitor; biochemical pActivity 8.4); FKBP4 (biochemical pActivity 5.41); FKBP1A (biochemical pActivity 7.05) -> SAFit1
FKBP8 (inhibitor; biochemical pActivity 7.07) -> DM-CHX
FLNA (positive modulator, inhibitor; drug target) -> SIMUFILAM
FLP-14 (biochemical pActivity 7.98) -> GTP
FLT1 (biochemical pActivity 4.5) -> C[YYDEGLEE]-NH2
FLT1 (biochemical pActivity 4.53) -> C[YYAEGLEE]-NH2
FLT1 (biochemical pActivity 4.69) -> PD242360
FLT1 (biochemical pActivity 4.71) -> C[homoPhe-Hca-Glu-Gly-Leu-Glu-Glu]-NH2
FLT1 (biochemical pActivity 5.6); PDGFRB (biochemical pActivity 4.48) -> SU 4981
FLT1 (biochemical pActivity 6.22); KDR (biochemical pActivity 6.42) -> CGP-84738
FLT1 (biochemical pActivity 6.23); KDR (biochemical pActivity 6.32); FLT3 (biochemical pActivity 7.37) -> PD081424
FLT1 (biochemical pActivity 6.5); FLT3 (biochemical pActivity 8.15); KDR (biochemical pActivity 6.77) -> PD084075
FLT1 (biochemical pActivity 6.6); FLT3 (biochemical pActivity 7.85); KDR (biochemical pActivity 6.66) -> PD080809
FLT1 (biochemical pActivity 6.6); KDR (cellular pActivity 5.78) -> PD119734
FLT1 (cellular pActivity 4.82); FLT4 (cellular pActivity 4.82); KDR (cellular pActivity 4.82) -> PD182127
FLT1 (cellular pActivity 4.82); FLT4 (cellular pActivity 4.82); KDR (cellular pActivity 4.82) -> PD186847
FLT1 (cellular pActivity 4.85); FLT4 (cellular pActivity 4.85); KDR (cellular pActivity 4.85) -> PD182126
FLT1 (cellular pActivity 4.85); FLT4 (cellular pActivity 4.85); KDR (cellular pActivity 4.85) -> PD182129
FLT1 (cellular pActivity 4.96); FLT4 (cellular pActivity 4.96); KDR (cellular pActivity 4.96) -> PD182132
FLT1 (cellular pActivity 5.2); FLT4 (cellular pActivity 5.2); KDR (cellular pActivity 5.2) -> PD182131
FLT1 (cellular pActivity 6.28); FLT4 (cellular pActivity 6.28); KDR (cellular pActivity 6.28) -> LY-32262
FLT1 (cellular pActivity 6.43); FLT4 (cellular pActivity 6.43); KDR (cellular pActivity 6.43) -> PD005335
FLT1 (cellular pActivity 6.77); FLT4 (cellular pActivity 6.77); KDR (cellular pActivity 6.77) -> LY-33169
FLT3 (binding agent; cellular pActivity 9.19) -> LWY713
FLT3 (biochemical pActivity 10.0); CCNA1 (biochemical pActivity 8.73); CDK2 (biochemical pActivity 8.73) -> PD134372
FLT3 (biochemical pActivity 10.27); HASPIN (biochemical pActivity 9.26) -> HSK205
FLT3 (biochemical pActivity 4.46); MAP3K7 (biochemical pActivity 7.52); TAB1 (biochemical pActivity 7.52) -> compound 12 [PMID: 27448772]
FLT3 (biochemical pActivity 5.0) -> PD217389
FLT3 (biochemical pActivity 5.29) -> CP 31398 dihydrochloride
FLT3 (biochemical pActivity 5.46); MALT1 (inhibitor; biochemical pActivity 7.96; cellular pActivity 7.68) -> NVS-MALT1
FLT3 (biochemical pActivity 5.5) -> PD217104
FLT3 (biochemical pActivity 5.52) -> PD217048
FLT3 (biochemical pActivity 5.57) -> PD217393
FLT3 (biochemical pActivity 5.6); CHEK1 (biochemical pActivity 4.6); PLK3 (biochemical pActivity 5.0) -> PD218425
